Disease: Minimal hepatic encephalopathy
Species: Homo sapiens
Database: DisGeNET, all sources
UMLS: C3888788
Class: Disease or Syndrome

Score below 0.1, mostly text-mined (31):
ALB BDNF CD69 IL6 AKT1 CAMK4 CHAT CHRM1 CREB1 DLG4 FZD2 GLUL GRIN2B IGF1 IL15 JAK2 PIK3CA PIK3CB PIK3CD PIK3CG PTEN CX3CL1 SLC1A2 STAT3 TNF
WNT5A NR4A3 FBLIM1 GOPC OSCP1 TAAR1
